Acute erythroleukemia - M6a subtype
Homo sapiens, DisGeNET, all sources

UMLS: C2930975
Class: Disease or Syndrome

Score 0.3 or more (8):
- FLT3 (fms related receptor tyrosine kinase 3)
- HOXB9 (homeobox B9)
- KMT2A (lysine methyltransferase 2A)
- NPM1 (nucleophosmin 1)
- NUP98 (nucleoporin 98 and 96 precursor)
- RB1 (RB transcriptional corepressor 1)
- TP53 (tumor protein p53)
- DDX41 (DEAD-box helicase 41)
